Relations of Homo sapiens AKR1B15 in curated interaction databases, through Pathway Commons

AKR1B15 interacts with AKR1B1 (IntAct/BioGRID) [PMID 26186194, 28514442, 33961781]; AKR1B10 (IntAct/BioGRID) [PMID 26186194, 28514442, 33961781]; ENO1 (BioGRID) [PMID 26344197]; ENO2 (BioGRID) [PMID 26344197]; GLO1 (BioGRID) [PMID 26344197]; HINT1 (BioGRID) [PMID 26344197]; HSD17B10 (BioGRID) [PMID 26344197]; NME2 (BioGRID) [PMID 26344197]; SOD1 (BioGRID) [PMID 26344197]; STIP1 (BioGRID) [PMID 26344197]; TKT (BioGRID) [PMID 26344197]; TRAF2 (IntAct/BioGRID) [PMID 32296183].